# respiratory chain complex IV assembly

Organism: Canis lupus familiaris
Source: Gene Ontology annotations
Aspect: biological process
Evidence codes: IBA biological aspect of ancestor; IEA electronic annotation; ISS sequence or structural similarity

The aggregation, arrangement and bonding together of a set of components to form respiratory chain complex IV (also known as cytochrome c oxidase), the terminal member of the respiratory chain of the mitochondrion and some aerobic bacteria. Cytochrome c oxidases are multi-subunit enzymes containing from 13 subunits in the mammalian mitochondrial form to 3-4 subunits in the bacterial forms.

Genes annotated directly (6):
- COA6 (cytochrome c oxidase assembly factor 6): involved in, IEA; IBA
- COA7 (cytochrome c oxidase assembly factor 7): involved in, IBA
- COX10 (cytochrome c oxidase assembly factor heme A:farnesyltransferase COX10): involved in, IEA
- MT-CO3: involved in, ISS
- SCO1 (synthesis of cytochrome C oxidase 1): involved in, IEA
- SCO2 (synthesis of cytochrome C oxidase 2): involved in, IEA

Further genes annotated to more specific terms (23):
A0A8I3NF47, A0A8I3PDY2, A0A8I3Q729, BCS1L, CCDC56, CEP89, CMC1, COA1, COA4, COA8, COX11, COX16, COX17, COX18, COX20, FASTKD3, LOC100688040, LOC611528, SMIM20, SURF1, TIMM21, TMEM223, UQCC6

Identifier: GO:0008535
Synonyms: cytochrome c oxidase complex assembly
Parent terms: is a cytochrome complex assembly
Child terms with annotated genes: mitochondrial respiratory chain complex IV assembly (26)
